Kinome_2681
Homo sapiens, DSigDB

Evidence: kinase inhibitor profiling, Roche panel

Targets (1):
- GSK3B (glycogen synthase kinase 3 beta): Ki 2.51189 nM
